Phenotype: optic fissure
Organism: Danio rerio
Source: ZFIN single-gene phenotypes, by affected structure or process
Aspect: zebrafish anatomy
Groove that is in the ventral optic cup and through which blood vessels pass to the enclosed mesenchyme.
Identifier: ZFA:0001284
Synonyms: optic fissures
Parent terms: is a anatomical entity; is a groove; part of optic cup

Genes whose perturbation gives this phenotype (48):
- aldh7a1 (aldehyde dehydrogenase 7 family, member A1): (anatomical margin unfused from optic fissure anatomical margin) AB/TL + MO2-aldh7a1 ZDB-PUB-140710-9; (anatomical margin unfused from optic fissure anatomical margin) AB/TL + MO2-aldh7a1 + MO3-aldh7a1 ZDB-PUB-140710-9
- ank3a (ankyrin 3a): (closure incomplete) AB + MO2-ank3a ZDB-PUB-220118-7
- atxn7 (ataxin 7): (closure incomplete) AB + MO3-atxn7 ZDB-PUB-181118-11; (closure incomplete) AB + MO1-atxn7 ZDB-PUB-181118-11; (closure incomplete) AB + CRISPR1-atxn7 ZDB-PUB-181118-11; 1 more
- aus: (closure incomplete) aus<t294> ZDB-PUB-990507-9
- bcl6aa (BCL6 transcription repressor aa): (open) WT + MO1-bcl6aa ZDB-PUB-130610-75
- bmpr1ba (bone morphogenetic protein receptor type 1Ba): (closure incomplete) AB + MO4-bmpr1ba ZDB-PUB-220118-7
- bmpr1bb (bone morphogenetic protein receptor type 1Bb): (closure incomplete) AB + MO5-bmpr1bb ZDB-PUB-220118-7
- cdon (cell adhesion associated, oncogene regulated): (closure incomplete) WT + MO1-cdon ZDB-PUB-140710-14; (closure incomplete) WT + MO2-cdon ZDB-PUB-140710-14
- chsy1 (chondroitin sulfate synthase 1): (present) WT + MO2-chsy1 + MO4-tp53 ZDB-PUB-101209-20; (present) WT + MO1-chsy1 ZDB-PUB-101209-20
- cyp1b1 (cytochrome P450 family 1 subfamily B member 1): (morphology) WT + MO3-cyp1b1 ZDB-PUB-170214-1; (morphology) WT + MO1-cyp1b1 ZDB-PUB-170214-1
- dzip1 (DAZ interacting zinc finger protein 1): (has extra parts of type optic fissure neural crest cell) dzip1<ts294e/ts294e>; vu234Tg; z200Tg ZDB-PUB-220315-33; (has fewer parts of type optic fissure neural crest cell) dzip1<ts294e/ts294e>; vu234Tg; z200Tg ZDB-PUB-220315-33; (closure incomplete) dzip1<ts294e/ts294e> ZDB-PUB-220315-33; 4 more
- eftud2 (elongation factor Tu GTP binding domain containing 2): (closure incomplete) eftud2<mw704/mw704> ZDB-PUB-150630-11
- emx2 (empty spiracles homeobox 2): (closure incomplete) AB + CRISPR8-emx2 ZDB-PUB-230226-47
- epha2b (eph receptor A2 b): (closure incomplete) WT + MO1-epha2b ZDB-PUB-210307-20
- esf1 (ESF1 nucleolar pre-rRNA processing protein): (closure incomplete) esf1<ouc3/ouc3> (TU) ZDB-PUB-180804-5; (closure incomplete) esf1<ouc5/ouc5> (TU) ZDB-PUB-180804-5; (closure incomplete) esf1<ouc4/ouc4> (TU) ZDB-PUB-180804-5
- fat1a (FAT atypical cadherin 1a): (unfused from optic fissure) WT + MO2-fat1a ZDB-PUB-190314-6; (anatomical margin disorganized) WT + CRISPR1-fat1a ZDB-PUB-190314-6; (unfused from optic fissure) WT + CRISPR1-fat1a ZDB-PUB-190314-6
- fgf19 (fibroblast growth factor 19): (closure incomplete) WT + MO2-fgf19 ZDB-PUB-071227-2; (closure incomplete) WT + MO1-fgf19 ZDB-PUB-071227-2
- flrt2 (fibronectin leucine rich transmembrane protein 2): (closure incomplete) flrt2<ihb415/ihb415> (AB) ZDB-PUB-230601-46
- foxc1a (forkhead box C1a): (closure incomplete) WT + MO1-foxc1a + MO2-foxc1a ZDB-PUB-110523-23
- fzd5 (frizzled class receptor 5): (closure incomplete) AB + MO3-fzd5 ZDB-PUB-160226-12
- fzd8a (frizzled class receptor 8a): (open) fzd8a<sdu7/sdu7> ZDB-PUB-180609-9
- gdf3 (growth differentiation factor 3): (closure incomplete) AB + MO2-gdf3 ZDB-PUB-091101-26; (closure incomplete) AB + MO1-gdf3 ZDB-PUB-091101-26
- gdf6a (growth differentiation factor 6a): (closure incomplete) AB + MO1-gdf6a + MO4-tp53 ZDB-PUB-091113-6; (morphology) gdf6a<s327/s327> ZDB-PUB-090204-8; (mislocalised) gdf6a<s327/s327> ZDB-PUB-090204-8; 2 more
- hdac1 (histone deacetylase 1): (open) hdac1<hi1618Tg/hi1618Tg> (AB) ZDB-PUB-130610-75; (closure incomplete) hdac1<hi1618Tg/hi1618Tg> ZDB-PUB-040920-6
- hspa8 (heat shock protein 8): (closure incomplete) hspa8<hi138Tg/hi138Tg> ZDB-PUB-221229-3
- lama1 (laminin subunit alpha 1): (closure incomplete) lama1<uw1/uw1> ZDB-PUB-160625-6; (focal adhesion decreased amount) lama1<uw1/uw1> ZDB-PUB-160625-6
- lamb1a (laminin subunit beta 1a): (increased width) lamb1a<m189/m189> ZDB-PUB-110628-37; (closure incomplete) lamb1a<m189/m189> ZDB-PUB-080924-6
- lmo2 (LIM domain only 2 (rhombotin-like 1)): (increased width) lmo2<vu270/vu270> (AB) ZDB-PUB-120724-24; (malformed) lmo2<vu270/vu270> (AB) ZDB-PUB-120724-24; (increased width) lmo2<vu270/vu270>; s896Tg; vu157Tg; vu271Tg ZDB-PUB-120724-24; 2 more
- lrrk2 (leucine-rich repeat kinase 2): (open) AB + MO3-lrrk2 ZDB-PUB-160608-2
- mab21l2 (mab-21-like 2): (open) mab21l2<au10/au10> (AB) ZDB-PUB-190501-7; (closure incomplete) mab21l2<au10/au10> (AB) ZDB-PUB-190501-7; (closure incomplete) mab21l2<mw715/mw715> ZDB-PUB-241027-7; 2 more
- ntn1a (netrin 1a): (open) ntn1a<nni1/nni1> ZDB-PUB-190605-12; (closure incomplete) ntn1a<nni1/nni1> ZDB-PUB-190605-12; (closure incomplete) AB + MO5-ntn1a ZDB-PUB-241209-1; 5 more
- ofd1 (OFD1 centriole and centriolar satellite protein): (closure incomplete) WT + MO1-ofd1 ZDB-PUB-081031-7; (unfused from optic fissure) WT + MO1-ofd1 ZDB-PUB-081031-7
- pax2a (paired box 2a): (closure incomplete) pax2a<ty31a/ty31a> ZDB-PUB-970812-9; (endothelial cell decreased amount) pax2a<tu29a/tu29a>; s896Tg; z200Tg ZDB-PUB-210919-2; (endothelial cell decreased distribution) pax2a<tu29a/tu29a>; s896Tg; z200Tg ZDB-PUB-210919-2; 2 more
- pdgfab (platelet-derived growth factor alpha polypeptide b): (closure incomplete) AB + MO2-pdgfab ZDB-PUB-220118-7
- pitx2 (paired-like homeodomain 2): (closure incomplete) WT + MO1-pitx2 ZDB-PUB-110523-23; (closure incomplete) pitx2<mw709/mw709> ZDB-PUB-180306-7
- ptch2 (patched 2): (closure incomplete) ptch2<tc294z/tc294z> ZDB-PUB-080519-2; (morphology) ptch2<tc294z/tc294z> ZDB-PUB-181020-5; (closure incomplete) AB + MO1-ptch2 ZDB-PUB-080519-2; 8 more
- rab18b (RAB18B, member RAS oncogene family): (open) WT + MO2-rab18b ZDB-PUB-110512-8; (closure incomplete) WT + MO2-rab18b ZDB-PUB-110512-8
- rarga (retinoic acid receptor gamma a): (closure incomplete) WT + MO1-rarga + MO3-rarga ZDB-PUB-191212-12; (closure incomplete) WT + MO3-rarga ZDB-PUB-191212-12; (closure incomplete) WT + MO1-rarga ZDB-PUB-191212-12
- rax (retina and anterior neural fold homeobox): (absent) rx3<t25181/t25181> ZDB-PUB-161215-20; (absent) rx3<t25327/t25327> ZDB-PUB-161215-20
- rerea (arginine-glutamic acid dipeptide (RE) repeats a): (closure incomplete) rerea<tb210/tb210> (AB/TL) ZDB-PUB-221229-4
- slbp (stem-loop histone mRNA binding protein): (morphology) slbp<ty77e/ty77e> ZDB-PUB-190130-16; (closure incomplete) slbp<ty77e/ty77e> ZDB-PUB-190130-16; (open) slbp<ty77e/ty77e> ZDB-PUB-190130-16; 3 more
- smoc1 (SPARC related modular calcium binding 1): (open) WT + MO1-smoc1 ZDB-PUB-110110-6
- tfap2a (transcription factor AP-2 alpha): (closure incomplete) WT + MO2-tfap2a ZDB-PUB-090819-12
- tln1 (talin 1): (closure incomplete) tln1<hi3093Tg/hi3093Tg> ZDB-PUB-160917-5
- zic1 (zic family member 1 (odd-paired homolog, Drosophila)): (closure incomplete) WT + MO4-zic1 ZDB-PUB-090622-3
- zic2a (zic family member 2 (odd-paired homolog, Drosophila), a): (closure incomplete) AB + MO3-zic2a ZDB-PUB-091101-13; (malformed) WT + MO3-zic2a ZDB-PUB-070122-30
- znf503 (zinc finger protein 503): (closure incomplete) WT + MO1-znf503 ZDB-PUB-090204-20; (closure incomplete) WT + MO2-znf503 ZDB-PUB-090204-20
- znf703 (zinc finger protein 703): (closure incomplete) WT + MO1-znf703 ZDB-PUB-150904-15; (closure incomplete) WT + MO1-znf703 ZDB-PUB-090204-20; (closure incomplete) WT + CRISPR1-znf703 ZDB-PUB-150904-15; 1 more
